KLF7 (KLF transcription factor 7)
Homo sapiens, ChEA3 tissue library, lymphatic

Content: genes co-expressed with the factor in samples of this tissue

Co-expressed genes (300):
KPNA4, ETV6, HIVEP1, ARID5B, RCOR1, AFF1, C3orf70, GATAD2B, SIN3A, FOXO1, SNX27, PPTC7, ERC1, ELK4, IGKV3-7, RNF38, SCAF8, AC024060.1, FBXL20, CSNK2A2, IGLV3-10, EVI5, SAV1, HMGN1P2, GAB2,
KAT6A, NR3C1, IGF1R, IGLV5-37, CBL, PCGF5, DNAJC21, SETD2, RSF1, UBE4B, NR2C2, ATP5MFP6, SNX9, REL, RRAGC, ZSWIM6, BRWD3, CTD-2339M3.1, KLF3, SESTD1, TP53BP2, NCOA6, UBE2V1P1, AIG1P1, IGHV2-70,
FAM74A4, PHACTR4, TRAJ25, FOXJ2, IGLJ3, OR7E26P, TPT1P10, SLC12A6, BRAF, PRRC2C, NFE2L2, NPHP1, RNF24, WBP1L, COBLL1, TM2D1, CTD-2017C7.3, SEC24B, ZBTB39, BPTF, L3MBTL4, SFT2D3, IGHV3-74, CYP2F2P, KIAA0232,
STX11, ZNF319, RP5-877J2.1, WAPL, BACH2, FGF9, IGKJ4, RAB21, SAMD8, EIF2AK3, B4GALT1, CCNI, CNST, RPRD2, HLA-U, RP1-302D9.5, PJA2, CEP350, ABRA, HMGB1P7, GNRHR2, HGF, PRDM2, ZNF208, TET2,
AKT3, RP11-397P13.6, TCP11L2, IGHV2-26, EBF1, PRDM4, IGLV2-5, HIPK2, PHF3, MXI1, AC010733.5, WDR44, REST, KLHL8, FAM117B, IGLV2-28, CMA1, RP11-505P4.5, CD55, POU2F1, RP11-216N14.7, FCHO2, OTUD4, CLIP1, ZHX2,
PSPN, TAB2, USP42, ZEB1, APOOP3, ISM1, MED13, MYL10, TRAJ27, TMEM106A, RPL39P28, JMJD1C, BCORL1, ZNF516, SETD5, SCUBE3, KANSL1L, FTH1P20, PDILT, JHY, FTH1P10, RNGTTP1, RP11-117N2.2, ZNF571, ZBTB34,
FADS6, RP11-46A10.6, RC3H1, CPEB3, PMP2, SOS2, RP1-267D11.1, TRIM23, IGKV1-6, IGLV9-49, IL6STP1, TRAJ50, BTBD7, MRO, HGSNAT, ZNF264, RP11-201O14.1, KMT2E, USP27X, GARRE1, DNM3, RP11-539G18.1, RP11-526A4.1, TBC1D3JP, AC073052.1,
KDM3A, ASH1L, RP11-536C10.12, CSTL1, SAMD4B, CBX3P9, TCEAL6, KRT8P31, KCNG4, RP11-261C10.8, PCF11, RP11-392O18.2, RP11-326E7.1, FABP5P11, OR14K1, TTC23L, RBSN, ESYT2, SP1, MAP4K5, NAP1L1P2, RP11-256K9.1, RP11-688D15.2, CBX3P1, MPRIPP1,
ZFYVE9P1, MAB21L1, CTD-2561J22.3, KMT2A, FTH1P11, AP000593.6, PUDPP2, DNAJC19P5, CRIPTOP5, POLR2CP1, MEMO1P1, MTRNR2L6, CTBP2P8, RP13-383K5.4, CTC-329H14.1, ETV3, STMN1P1, RP11-100N21.1, ZNF829, PRXL2C, UNC93B3, RP11-397G5.2, NECTIN4-AS1, MS4A6E, ATP8B5P,
TBL1X, CTD-2370N5.3, RP11-472B18.1, RP11-540D14.8, PILRA, RP11-229C3.4, ACVR1, AC068522.4, SSH2, HK2P1, UBE2R2, TBC1D15, FOXK1, THRAP3P1, USP24, TBC1D12, ICE1, MIGA1, TESK1, CSF2RA, ELF1, RP11-548H18.2, CEP112, VDAC1P4, DTWD2,
SERTAD2, TUBBP2, IGKJ3, SPEN, NIPBL, AC005086.2, RPL26P19, PIK3CA, MTCO3P10, ICAM4, IGHV1OR15-3, RBMS3, ZNF609, SLMAP, RPL36AP33, SCD5, NPM1P39, RP11-14I17.1, FPR2, DNAAF8, SULT1B1, YIPF6, PKNOX1, PIKFYVE, MEF2A,
DAPP1, PHLPP2, CACYBPP1, GNA13, GOLGA5P1, KCND3, TNRC6B, MARF1, RP4-612B18.3, SIPA1L1, ZNF675, BUD13P1, KB-288A10.19, FAM177A1P1, AC020550.7, RPL13AP25, EZR, PIAS1, RP11-513D4.3, RPL36AP48, PNRC1, WASL, FOXP1, FTH1P12, CASP14
